# NCI-H1793

Organism: Homo sapiens
Source: Harmonizome dataset Klijn et al., Nat. Biotechnol., 2015 Cell Line Gene Mutation Profiles
Set type: cell line
Association: gene-cell line associations by mutation of gene in cell line
Measurement: single nucleotide polymorphism by microarray

disease: adenocarcinoma; non-small cell lung cancer (Cell Line Ontology, CLO_0008020)

Genes (336):
AARS1, ABCC1, ACADSB, ACIN1, ACTN1, ACVR1, ADD1, ADNP, AFAP1L1, AFF1, AFF4, AGL, AHNAK2, ANKMY1, ANKRD17, AP3D1, AP5Z1, APBA3, APC, APEX1, ARFGEF2, ARHGEF28, ARMCX6, ASPM, ATF6,
ATG14, ATP2B4, ATP9A, BABAM1, BACH1, BCL3, BICD2, BIRC6, BNC2, BOD1L1, BRCA1, BTG1, C12orf57, C6orf136, CACNB1, CAPN2, CAVIN1, CCAR1, CCDC107, CCDC80, CCDC85C, CD79A, CDK13, CDK8, CDKN2A,
CELSR1, CEMIP2, CEP192, CHD7, CHMP2B, CLK2, CLN3, CNNM2, CNST, COPA, CRACD, CRCP, CRYBG3, CTNNA1, CUL1, CUL2, CUL3, DCLK2, DCLRE1A, DCUN1D5, DDHD1, DENND4A, DENND5B, DGKH, DHX38,
DHX57, DIAPH3, DLG5, DNAI4, DNAJC13, DPYD, DSG2, DSN1, DSP, DUSP7, DYNC2H1, DYSF, EGFR, EIF2AK4, EIF4G1, EIF4G2, ELF1, ELF2, EMC3, EPHX4, EPN1, EXO1, FAM110B, FARP1, FASN,
FASTKD2, FBLN2, FBN1, FBXO7, FHIP1A, FIG4, FKTN, GALNT18, GARS1, GBE1, GCNT1, GDI1, GGH, GLIS3, GNL1, GOLGB1, GPAA1, GPR3, GSE1, HCCS, HDAC9, HDDC2, HEXIM2, HIP1, HIRA,
HOXA4, HOXC6, HSD17B14, HSPG2, IFNGR1, IQCC, IQGAP3, ITGA5, ITGB1, JAK1, JHY, KAT2B, KIF2A, KLC1, LAMB1, LANCL1, LDHB, LEO1, LGMN, LIMK1, LMAN2L, LPIN1, LRP12, LRP6, LRRC40,
LRRC47, LZTS2, MAP3K8, MCM5, MCM7, MED21, MEX3B, MFSD11, MIA3, MINPP1, MISO1, MMACHC, MMP2, MRPL23, MTMR9, MTREX, MYEF2, MYSM1, NAA16, NAB1, NACAD, NALF2, NBN, NCOA5, NCOR1,
NDUFS2, NEK11, NISCH, NOA1, NOTCH2, NOTCH3, NPC1, NPRL2, NR3C1, NR5A2, NRCAM, NRDC, NSMAF, NSMCE3, NUFIP1, OTUB1, OTUD7B, OXA1L, PAM, PAN3, PARD3B, PARP8, PBRM1, PBX1, PBXIP1,
PCBP3, PCDH1, PCDH7, PCDHB2, PDCD2L, PDGFC, PDXDC1, PELP1, PEX6, PGBD2, PHIP, PI4KA, PI4KB, PIBF1, PIGO, PIP4P1, PITPNM1, PLEC, PLS1, PODXL2, POFUT2, POT1, PPIL2, PPP6R1, PRKDC,
PRPF40A, PRPF8, PRRC2C, PSMA3, PSMC2, PSMD8, PTPN13, QSER1, RAB33A, RBM15, RBM20, RECQL4, RETREG2, RHOBTB3, RIC8A, RIC8B, RICTOR, RIMS4, RIOX1, RNFT2, RP9, RPS6KA6, RSRC1, RTL10, S1PR1,
SACS, SAMD9, SAMTOR, SAR1A, SERPINE2, SF1, SF3B3, SH3KBP1, SIPA1L3, SLC16A1, SLC37A1, SLC5A3, SLC71A1, SLC9A1, SMARCC1, SPECC1L, SPICE1, SPPL2A, STAC, STAG1, STAM, STAMBP, STK10, STON2, SUPV3L1,
TANC2, TBC1D14, TBC1D19, TECPR2, TEPSIN, THNSL1, TM9SF2, TMBIM4, TMEM132B, TMEM185B, TMEM94, TMPO, TMUB1, TNNT1, TP53, TPP2, TRIM5, TRPC1, TRRAP, TST, TTC27, TTLL4, TUBGCP6, UBE2Z, ULK2,
USP15, USP21, USP28, USP34, VANGL2, VCPIP1, VPS33A, VWA5A, WBP1L, WDHD1, WDR13, WDR59, WFS1, WNK1, XKR5, ZBTB21, ZBTB25, ZC3H13, ZFYVE1, ZFYVE26, ZFYVE28, ZMAT3, ZNF101, ZNF134, ZNF142,
ZNF416, ZNF585B, ZNF614, ZNF652, ZNF668, ZNF7, ZNF784, ZNF853, ZNFX1, ZSWIM4, ZZEF1
